GO term: regulation of ferroptosis
Species: Mus musculus
Database: Gene Ontology annotations
Description: Any process that modulates the frequency, rate or extent of ferroptosis.
Identifier: GO:0110075
Parent terms: is a regulation of programmed cell death
Regulates: regulates ferroptosis
Child terms with annotated genes: negative regulation of ferroptosis (24); positive regulation of ferroptosis (10)
Aspect: biological process
Evidence codes: IEA electronic annotation; ISO sequence orthology; ISS sequence or structural similarity

Genes annotated directly (1):
- Slc39a7 (solute carrier family 39 (zinc transporter), member 7): involved in, ISS; IEA; ISO

Further genes annotated to more specific terms (33):
- Acly (ATP citrate lyase)
- Acsl4 (acyl-CoA synthetase long-chain family member 4)
- Adgrg1 (adhesion G protein-coupled receptor G1)
- Aifm2 (apoptosis-inducing factor, mitochondrion-associated 2)
- Aldh7a1 (aldehyde dehydrogenase family 7, member A1)
- Camk2a (calcium/calmodulin-dependent protein kinase II alpha)
- Dhcr7 (7-dehydrocholesterol reductase)
- Egln3 (egl-9 family hypoxia-inducible factor 3)
- Foxa2 (forkhead box A2)
- Fth1 (ferritin heavy polypeptide 1)
- Gpx4 (glutathione peroxidase 4)
- Gstp1 (glutathione S-transferase, pi 1)
- Gstp2 (glutathione S-transferase, pi 2)
- Gstp3 (glutathione S-transferase pi 3)
- Hdac3 (histone deacetylase 3)
- Hmox1 (heme oxygenase 1)
- Hspa8 (heat shock protein family A (Hsp70) member 8)
- Kat2b (K(lysine) acetyltransferase 2B)
- Kctd10 (potassium channel tetramerisation domain containing 10)
- Lamp2 (lysosomal-associated membrane protein 2)
- Nfe2l2 (nuclear factor, erythroid derived 2, like 2)
- Nqo1 (NAD(P)H dehydrogenase, quinone 1)
- Pck2 (phosphoenolpyruvate carboxykinase 2 (mitochondrial))
- Prkaa1 (protein kinase, AMP-activated, alpha 1 catalytic subunit)
- Prkcb (protein kinase C, beta)
- Psat1 (phosphoserine aminotransferase 1)
- Sc5d (sterol-C5-desaturase)
- Slc25a1 (solute carrier family 25 (mitochondrial carrier, citrate transporter), member 1)
- Slc7a11 (solute carrier family 7 (cationic amino acid transporter, y+ system), member 11)
- Smurf2 (SMAD specific E3 ubiquitin protein ligase 2)
- Sqstm1 (sequestosome 1)
- Tmem164 (transmembrane protein 164)
- Usp18 (ubiquitin specific peptidase 18)
